Organism: Homo sapiens
Source: DSigDB
Evidence: Therapeutic Target Database

Inhibitor (4):
MMP12 MMP13 MMP2 MMP9

Compound: CHEMBL572982
